Organism: Rattus norvegicus
Source: Gene Ontology annotations
Aspect: biological process
Evidence codes: IEA electronic annotation; ISO sequence orthology

Genes annotated directly (4):
- Cfap52 (cilia and flagella associated protein 52): acts upstream of or within, ISO
- Spag16 (sperm associated antigen 16): acts upstream of or within, ISO
- Pafah1b1 (platelet-activating factor acetylhydrolase 1b, regulatory subunit 1): involved in, IEA
- Map4 (microtubule-associated protein 4): acts upstream of or within, ISO

GO term: microtubule sliding
The movement of one microtubule along another microtubule.
Identifier: GO:0051012
Synonyms: microtubule translocation
Parent terms: is a microtubule-based movement
